Relations of Homo sapiens ASB1 in curated interaction databases, through Pathway Commons

ASB1 interacts with APEX1 (BioGRID) [PMID 28986522]; ARL1 (BioGRID) [PMID 24337577]; ASB12 (HPRD) [PMID 16325183]; ASB2 (HPRD) [PMID 16325183]; ASB5 (BioGRID) [PMID 24337577]; ASB7 (HPRD) [PMID 16325183]; ATP2A2 (BioGRID) [PMID 24337577]; BSG (BioGRID) [PMID 24337577]; CABP2 (BioGRID) [PMID 33961781]; CAND1 (BioGRID) [PMID 24337577]; CASQ2 (IntAct/BioGRID) [PMID 26186194, 28514442, 33961781]; CFH (BioGRID) [PMID 34943047]; CPS1 (BioGRID) [PMID 24337577]; CUL5 (IntAct/BioGRID/HPRD) [PMID 16325183, 18187417, 21145461, 24337577, 28514442, 31253590 and 1 more]; EFTUD2 (BioGRID) [PMID 24337577]; ELOB (BioGRID) [PMID 18187417, 24337577, 31253590]; ELOC (BioGRID) [PMID 18187417, 19159283, 24337577]; HMGB1 (BioGRID) [PMID 24337577]; HSD17B10 (BioGRID) [PMID 24337577]; KAT5 (IntAct) [PMID 32814053]; LMO3 (IntAct) [PMID 32814053]; MAX (BIND) [PMID 12808131]; MYC (BIND) [PMID 12808131]; PFN1 (BioGRID) [PMID 24337577]; PPP1R12B (BioGRID) [PMID 33961781].
ASB1 interacts with PTS (BioGRID) [PMID 24337577]; RNF7 (IntAct/BioGRID/HPRD) [PMID 16325183, 33961781]; SETDB1 (IntAct) [PMID 32814053]; SNRPD1 (BioGRID) [PMID 24337577]; SSBP1 (BioGRID) [PMID 24337577]; SSR4 (BioGRID) [PMID 24337577]; TAF1 (BIND) [PMID 12808131]; TNFSF13B (HPRD) [PMID 16325183]; TRMT10C (BioGRID) [PMID 24337577]; TSHB (IntAct/BioGRID) [PMID 28514442, 33961781]; UBA1 (HPRD) [PMID 16325183]; UBE2D1 (HPRD) [PMID 16325183]; YWHAG (IntAct) [PMID 32814053].
ASB1 is in a complex with CUL5 (CORUM) [PMID 16325183]; ELOB (CORUM) [PMID 16325183]; ELOC (CORUM) [PMID 16325183]; RNF7 (CORUM) [PMID 16325183].